Organism: Homo sapiens
Source: ChEA3 tissue library, ovary
Content: genes co-expressed with the factor in samples of this tissue

Co-expressed genes (300):
SCYL2, TMED7, FBXO28, EXOC5, NCOA4, SP3, PPM1A, SOCS4, FAM199X, PAWR, AP5M1, CUL5, MOB1A, HLTF, VEZT, BNIP2, CMTR2, CGGBP1, PALS1, TMEM263, ITCH, SF3B1, MAP4K3, ADSS2, ATP2C1,
UBE2Q2, PKN2, ARL5B, SLC30A9, WASHC4, TMEM123, ANKIB1, FHIP2A, PTAR1, HNRNPLL, UBE3A, DDX6, NCKAP1, SCAMP1, STT3B, ZMYND11, CDC50A, C5orf24, SIKE1, FEM1B, ADAM10, GABPA, ZFYVE16, TMEM260, ARL5A,
ZNF322, UBTD2, SEMA3C, SPAST, ZDHHC20, SEPTIN2, ARHGAP12, ZNF680, TASOR2, XPO1, FKTN, ZZZ3, SLC35A5, TM9SF3, SPRED1, ELMOD2, SLC71A1, PRKAR1A, POLR2M, DESI2, POLR2B, TRMT1L, LYSMD3, GDI2, PPP4R3A,
HECTD1, MANEA, MORC3, AIDA, QKI, CCNT2, DNAJB14, RBBP9, CASD1, FAM8A1, ITM2B, APAF1, UBA6, SPIN1, PRKAA1, SPCS3, SMARCAD1, OPA1, CAND1, FBXL3, BTBD1, SETX, MIB1, ZMYM2, G3BP1,
RNF11, CUL2, MAN1A2, PI4K2B, GNAQ, NRAS, ZNF644, FOXN2, CANX, TRAPPC8, OSBPL8, UHMK1, MARCHF7, PPP4R2, TRUB1, ZNF146, ACTR3, SHOC2, DPY19L4, PDS5A, PTPN4, ATP6V1A, MSANTD4, RLF, HCFC2,
G2E3, SLC30A6, CTNNB1, AGFG1, WAPL, GMFB, ZBTB33, KTN1, XRCC5, BMPR1A, TWF1, XRN2, PPP2R5A, MOB1B, ZMYM4, FYTTD1, CLTC, MIER1, CFAP97, SUCO, UBXN4, RAB2A, SLC25A24, RHOQ, NUP133,
TWSG1, MTPN, PANK3, IDE, CLIP4, DMXL1, RYK, PJA2, ZNF770, TSPAN3, AFF4, PIK3C2A, GLT8D1, ARPP19, TIA1, CDK17, MRPL19, RAB10, SH3GLB1, CD46, PTBP3, PDCD6IP, ALCAM, FZD6, RAB3GAP1,
API5, GPBP1, RHOT1, HMGN4, CARNMT1, FBXL4, EDEM3, ZC3H11A, MKLN1, CEPT1, GINM1, LCA5, RIMBP3C, WDR89, PTK2, ZNF518A, PAIP1, MOAP1, MFN1, ZMYM1, PCYOX1, FAR1, RAB18, TBK1, SLC71A2,
SCARB2, GPR180, DCP2, PDGFC, ZBTB6, C5orf15, SEPTIN10, SLC38A2, FAM20B, SPTLC2, TNKS2, CAPRIN1, RMP64, HMG20A, LYPLA1, DHX40, ATL2, RNF139, IPMK, EFR3A, CMPK1, TTBK2, AQR, STXBP3, GNA13,
HIPK3, OXR1, REV1, AP1S2, SNX16, RBM27, EIF4B, ZNF24, ZNF107, MINDY2, ZNF664, TRAPPC11, ZBTB44, CUL3, ZNRF2, FRS2, IL13RA1, CAPN7, ATG5, OAT, CIBAR1, DCLRE1A, TMOD3, CCNT1, ERBIN,
ZNF845, TENT2, ADD3, TMED2, ZNF25, LIN54, TMTC3, TTC3, AGL, REEP3, NAA50, ZBTB41, ZNF451, MTX3, EMB, ZDHHC2, GPX8, HSD17B12, ZNF33A, GOLM2, TUSC3, SGCE, EXOC1, ARB2A, RLIM,
HSPA4, DDX50, ATP11B, TRAK2, SRP9, TMEM245, CERS6, CAB39, ASNSD1, SNX6, PPP1CC, RAB22A, ZNF879, ACTR2, IQGAP1, ITGB1, ETAA1, MEX3C, AP1G1, ROCK2, CREB1, SLC30A5, FAM149B1, KRIT1, GTF2A1

Transcription factor: ZBTB1 (zinc finger and BTB domain containing 1)
